# abolished sporulation during sulfur starvation

Organism: Schizosaccharomyces pombe
Source: PomBase single-locus phenotype annotations

A cellular process phenotype in which ascospore formation does not occur when cells are subject to sulfur starvation.

Genes whose perturbation gives this phenotype (1):
- SPOM_SPCC417.09C (transcription factor): sdr1delta (deletion, microscopy) PMID:39105351

Identifier: FYPO:0007087
Synonyms: abolished sporulation during cellular response to sulfur starvation; absent sporulation during sulfur starvation; ascospore formation abolished during sulfur starvation; sporulation abolished during sulfur starvation
Parent terms: is a abolished sporulation
